Organism: Candidozyma auris
Source: Gene Ontology annotations
Aspect: biological process
Evidence codes: IEA electronic annotation

Genes annotated directly (1):
- B9J08_002415: acts upstream of or within, IEA

GO term: double-strand break repair via single-strand annealing, removal of nonhomologous ends
During DSBR via single-strand annealing, the removal of nonhomologous sequences at the broken 3' single-strand DNA end before DNA repair synthesis can occur.
Identifier: GO:0000736
Parent terms: is a removal of nonhomologous ends; part of double-strand break repair via single-strand annealing
